Disease: lactic acidosis
Species: Homo sapiens
Database: Rat Genome Database disease ontology annotations
Description: A metabolic acidosis characterized by buildup of lactate.
Identifier: DOID:3650
Parent terms: is a metabolic acidosis
Child terms with annotated genes: mitochondrial DNA depletion syndrome 9 (2); mitochondrial pyruvate carrier deficiency (1); GRACILE syndrome (2); combined oxidative phosphorylation deficiency 2 (1); combined oxidative phosphorylation deficiency 3 (1); Hyperglycinemia, Lactic Acidosis, and Seizures (2); Pyruvate Dehydrogenase E1 Alpha Deficiency (2); Mitochondrial Myopathy with Lactic Acidosis (2); Pyruvate Dehydrogenase E3-Binding Protein Deficiency (1); Congenital Infantile Lactic Acidosis (7); Pyruvate Dehydrogenase Phosphatase Deficiency (2); Myopathy with Lactic Acidosis, Hereditary (1); Pyruvate Dehydrogenase E2 Deficiency (1)
Evidence codes: EXP inferred from experiment; IAGP association of genotype and phenotype; ISS sequence or structural similarity

Genes annotated directly (44):
- ECHS1 (enoyl-CoA hydratase, short chain 1): IAGP from ClinVar PMID:25741868
- RRM2B (ribonucleotide reductase regulatory TP53 inducible subunit M2B): EXP from CTD PMID:19138848
- SCN4A (sodium voltage-gated channel alpha subunit 4): IAGP from ClinVar PMID:19118277
- OPLAH (5-oxoprolinase, ATP-hydrolysing): IAGP from ClinVar PMID:25741868
- REN (renin): IAGP from ClinVar PMID:25741868
- MT-TL1 (mitochondrially encoded tRNA leucine 1 (UUA/G)): EXP from CTD PMID:17018649; IAGP from ClinVar PMID:10799437
- RTN4IP1 (reticulon 4 interacting protein 1): IAGP from ClinVar PMID:25741868
- PYGL (glycogen phosphorylase L): IAGP PMID:17705025
- FOXG1 (forkhead box G1): IAGP from ClinVar PMID:25741868
- NGLY1 (N-glycanase 1): IAGP from ClinVar PMID:32581362
- TARS2 (threonyl-tRNA synthetase 2, mitochondrial): IAGP from ClinVar PMID:25741868
- SLC25A19 (solute carrier family 25 member 19): IAGP from ClinVar PMID:25741868
- HADHB (hydroxyacyl-CoA dehydrogenase trifunctional multienzyme complex subunit beta): IAGP from ClinVar PMID:25741868
- OPA1 (OPA1 mitochondrial dynamin like GTPase): IAGP from ClinVar PMID:25741868
- FBP1 (fructose-bisphosphatase 1): IAGP from ClinVar PMID:25741868
- ATP5PO (ATP synthase peripheral stalk subunit OSCP): IAGP from ClinVar PMID:25741868
- AGK (acylglycerol kinase): IAGP from ClinVar PMID:25741868
- PALB2 (partner and localizer of BRCA2): IAGP from ClinVar PMID:25741868
- PLAT (plasminogen activator, tissue type): EXP from CTD PMID:25331496
- PUS7 (pseudouridine synthase 7): IAGP from ClinVar PMID:25741868
- FOXRED1 (FAD dependent oxidoreductase domain containing 1): IAGP from ClinVar PMID:16199547; IAGP from ClinVar PMID:25741868
- HMBS (hydroxymethylbilane synthase): IAGP from ClinVar PMID:11013452
- VARS2 (valyl-tRNA synthetase 2, mitochondrial): IAGP from ClinVar PMID:25741868
- DNM1L (dynamin 1L): EXP from CTD PMID:17460227
- HMGCS2 (3-hydroxy-3-methylglutaryl-CoA synthase 2): IAGP from ClinVar PMID:25741868
- GNB1 (G protein subunit beta 1): IAGP from ClinVar PMID:25485910
- TAFAZZIN (tafazzin, phospholipid-lysophospholipid transacylase): IAGP from ClinVar PMID:17846786
- CA5A (carbonic anhydrase 5A): IAGP from ClinVar PMID:25741868
- SURF1 (SURF1 cytochrome c oxidase assembly factor): IAGP from ClinVar PMID:10443880
- MRPS23 (mitochondrial ribosomal protein S23): IAGP from ClinVar PMID:25741868
- SUCLG1 (succinate-CoA ligase GDP/ADP-forming subunit alpha): IAGP from ClinVar PMID:25741868
- DNMT3A (DNA methyltransferase 3 alpha): IAGP from ClinVar PMID:25741868
- TANGO2 (transport and golgi organization 2 homolog): IAGP from ClinVar PMID:25741868
- TUFM (Tu translation elongation factor, mitochondrial): IAGP from ClinVar PMID:17160893
- TMEM70 (transmembrane protein 70): IAGP from ClinVar PMID:17576681
- PNPT1 (polyribonucleotide nucleotidyltransferase 1): IAGP from ClinVar PMID:25741868
- DGUOK (deoxyguanosine kinase): IAGP from ClinVar PMID:25741868
- POLG (DNA polymerase gamma, catalytic subunit): IAGP from ClinVar PMID:16621917
- FBXL4 (F-box and leucine rich repeat protein 4): IAGP from ClinVar PMID:25741868
- PDHA1 (pyruvate dehydrogenase E1 subunit alpha 1): EXP from CTD PMID:2537010
- ARX (aristaless related homeobox): IAGP from ClinVar PMID:25741868
- MYBPC3 (myosin binding protein C3): IAGP from ClinVar PMID:12788380
- MT-ND6 (mitochondrially encoded NADH dehydrogenase 6): ISS from MouseDO
- LONP1 (lon peptidase 1, mitochondrial): IAGP from ClinVar PMID:25741868

Genes annotated directly: IAGP from ClinVar (8):
APOO, CDKL5, CHCHD4, LETM1, SON, TRMT10C, TRMU, WNT7A

Further genes annotated to more specific terms (19):
BCS1L, DLAT, DLD, GATA6, ISCU, LARS2, LIAS, LOC112939935, MPC1, MRPS16, MT-TS1, PC, PDHB, PDHX, PDP1, PNPLA8, PPP1R12B, SUCLG2, TSFM
